Organism: Homo sapiens
Source: miEAA, NPInter mature

microRNAs (49):
hsa-miR-105-3p hsa-miR-106a-3p hsa-miR-10a-3p hsa-miR-1183 hsa-miR-1324 hsa-miR-140-3p hsa-miR-15a-3p hsa-miR-15b-3p hsa-miR-16-1-3p hsa-miR-186-3p hsa-miR-195-3p hsa-miR-197-3p hsa-miR-203a-3p hsa-miR-2053 hsa-miR-2114-3p hsa-miR-2116-3p hsa-miR-298 hsa-miR-29b-1-5p hsa-miR-29b-2-5p hsa-miR-302a-3p hsa-miR-302b-3p hsa-miR-302c-3p hsa-miR-302d-3p hsa-miR-3139 hsa-miR-3148
hsa-miR-3154 hsa-miR-3166 hsa-miR-3183 hsa-miR-330-3p hsa-miR-367-3p hsa-miR-424-3p hsa-miR-4329 hsa-miR-449b-3p hsa-miR-497-3p hsa-miR-503-5p hsa-miR-517-5p hsa-miR-518c-3p hsa-miR-520d-3p hsa-miR-524-3p hsa-miR-545-3p hsa-miR-548g-3p hsa-miR-551b-3p hsa-miR-562 hsa-miR-569 hsa-miR-570-3p hsa-miR-576-3p hsa-miR-607 hsa-miR-6838-5p hsa-miR-769-3p

microRNA set: FBXO21
